Transcription factor: HOXD8 (homeobox D8)
Species: Homo sapiens
Database: ChEA3, Enrichr query co-occurrence library
Content: the 300 genes that most often appear with the factor in gene lists submitted for enrichment analysis

Co-occurring genes (298):
HOXD9, HOXD10, HOXA7, HOXA5, HOXA10, TINAGL1, NR2F2, HOXC6, HOXD3, HOXC8, HOXD4, OSER1, CXCL10, TWIST1, AURKB, IGFBP5, HOXC4, FOXC1, HOXB5, HOXB7, HOXC10, HOXC9, HOXA9, CYP1B1, BHLHE40,
HOXB6, DLEC1, MSX1, EBF1, NR2F1, MAFB, HOXB3, HOXD11, DDR2, HOXB8, PDGFRA, IGFBP3, TBX15, EGR1, PPARG, TIMP3, PXDN, HOXB4, MEIS2, SIX1, COL3A1, PCDHB16, COL1A1, HOXB9, EBF3,
CXCL12, TGFBI, HOXB2, FOS, CCN2, HOXD13, PTP4A3, SFRP2, OSR2, PRRX1, HOXA4, ALDH1A2, GATA3, MLF2, GDF15, HOXD1, THBS1, HOXA3, WNT5A, PITX2, ACTA2, TBX2, LPL, ATF3, DCN,
GATA6, CPA4, IGF2, SOX9, IRX3, NCOA3, FST, CCN1, HOXA2, SERPINB8, CDKN1A, TGFBR3, GATA2, EPAS1, COL1A2, MGP, FOXC2, MEIS1, FBN1, KLF4, CDKN1C, ALDH1A3, HOXC5, MECOM, NPRL3,
SNAI2, SFRP1, HOOK2, NFIA, SLIT2, ADAMTS5, MSX2, PLPPR3, EMX2, LRIG1, COL4A2, ID4, FN1, EBF2, EN1, EGR2, LUM, PXMP2, MRTFA, COL15A1, SHOX2, LEF1, FOXD1, HEY1, COL6A3,
CTHRC1, COL4A1, PDZRN3, CAV1, EMP1, AKAP12, CADPS2, LPAR1, COL12A1, ADAM12, TFAP2A, LOX, POSTN, H19, MMP2, CLU, HOXA1, TNC, CXCR4, ID3, NID1, TBX3, HTRA1, FOXQ1, VCAN,
BMP4, MEOX2, SMOC2, MYL9, GHR, DPYSL2, IGFBP6, SERPINE2, ADM, SGK1, PLXNA1, ADAMTS1, LOXL2, FZD9, AQP1, PAX6, DLX1, EFEMP1, NRN1, KCTD12, ETS1, HIC1, NFIB, PRSS23, PCOLCE2,
GPX3, CXCL14, SOX17, GREM1, SEMA3C, SPARC, FOXA1, GAS1, G0S2, HHAT, WT1, MGLL, FBLN2, HAND2, PGF, FLRT2, SPARCL1, MEF2C, HOXA13, PITX1, POLR2D, VIM, LIMCH1, COLEC12, SERPINF1,
CYP26B1, ISLR, IGF1, PRNP, IGFBP4, THBD, SATB1, EOMES, TCF21, NT5E, LGALS3, CELSR1, VCAM1, GBX2, COL5A2, NRP1, ZIC1, EGR3, IER3, ZEB2, VSIG2, FLNC, ID1, PCDH7, CDH11,
SOX11, FSTL1, OGN, CD248, LMO2, FOXF2, CD34, TXNIP, HOXA11, FLI1, TBX18, CEBPD, CFH, IRX2, COL5A1, SLIT1, CCN4, PLA2G7, LAMB1, SOCS3, PDK4, PTX3, HSPA2, ONECUT2, HMCN1,
CXXC1, MAF, PAX9, FMOD, HLX, JUN, DHRS3, KIT, F2R, SOX7, DAB2, ANXA1, CAVIN2, EFHD1, POPDC1, CDO1, LTBP3, NDRG1, RUNX1, SLC40A1, EFNB2, LIFR, DLX2, EDN1, HAS2,
DPP4, PENK, ASIC2, KLF2, ARID4A, GRB10, C1QTNF1, SIX2, LGALSL, SERPINE1, IRX5, THBS2, IFIT3, TFAP2B, GSN, ZIC2, DPYSL3, DDIT4L, PARM1, DUSP4, GPC3, SOX4, THBS4
